# single-stranded DNA exodeoxyribonuclease activity

Organism: Homo sapiens
Source: Harmonizome dataset GO Molecular Function Annotations 2023
Set type: molecular function
Association: gene-molecular function associations from curated gene annotations
Measurement: association by literature curation

Catalysis of the sequential cleavage of mononucleotides from a free 5' or 3' terminus of a single-stranded DNA molecule. (Gene Ontology, GO_0008297)

Genes (9):
- EXD2 (exonuclease 3'-5' domain containing 2)
- EXO1 (exonuclease 1)
- EXO5 (exonuclease 5)
- ISG20 (interferon stimulated exonuclease gene 20)
- MEIOB (meiosis specific with OB-fold)
- MGME1 (mitochondrial genome maintenance exonuclease 1)
- PLD3 (phospholipase D family member 3)
- PLD4 (phospholipase D family member 4)
- POLE (DNA polymerase epsilon, catalytic subunit)

Link: http://amigo.geneontology.org/amigo/term/GO:0008297
